# ARC complex

Organism: Schizosaccharomyces pombe
Source: Gene Ontology annotations
Aspect: cellular component
Evidence codes: IDA direct assay; IEA electronic annotation; IPI physical interaction

A ribonucleoprotein complex that contains members of the Argonaute family of proteins, additional protein subunits, and duplex siRNA; required for heterochromatin assembly and siRNA generation. Possibly involved in the conversion of ds siRNA to ss siRNA.

Genes annotated directly (3):
- arb1 (argonaute inhibitor protein 1): part of, IDA PMID:17310250; IPI PMID:17310250; IEA
- ago1 (argonaute): part of, IDA PMID:17310250; IPI PMID:17310250
- arb2 (argonaute binding protein 2): part of, IDA PMID:17310250; IPI PMID:17310250

Identifier: GO:0033167
Synonyms: argonaute siRNA chaperone complex
Parent terms: is a RNAi effector complex; is a nuclear protein-containing complex
